# smoc2

Organism: Homo sapiens
Source: Harmonizome dataset GeneRIF Biological Term Annotations
Set type: biological term
Association: gene-biological term associations from literature-supported statements describing functions of genes
Measurement: association by literature curation

SPARC related modular calcium binding 2. This gene encodes a member of the SPARC family (secreted protein acidic and rich in cysteine/osteonectin/BM-40), which are highly expressed during embryogenesis and wound healing. The gene product is a matricellular protein which promotes matrix assembly and can stimulate endothelial cell proliferation and migration, as well as angiogenic activity. Associated with pulmonary function, this secretory gene product contains a Kazal domain, two thymoglobulin type-1 domains, and two EF-hand calcium-binding domains. The encoded protein may serve as a target for controlling angiogenesis in tumor growth and myocardial ischemia. Alternative splicing results in multiple transcript variants. [provided by RefSeq, Oct 2009] (NCBI Entrez Gene Database, 64094)

Genes (2):
- SMOC2 (SPARC related modular calcium binding 2)
- RAN (RAN, member RAS oncogene family)
